Organism: Mus musculus
Source: CellMarker 2.0
Tissue: Intestine
Condition: normal

Marker genes (1):
- Slc18a1 (solute carrier family 18 (vesicular monoamine), member 1): experiment (PMID 35364010)

Cell type: Enterochromaffin cell, Intestine
Cell Ontology: CL:0000577
Papers: GP2-enriched pancreatic progenitors give rise to functional beta cells in vivo and eliminate the risk of teratoma formation. Stem cell reports 2022 (PMID 35364010)
